GO term: developmental growth
Species: Mus musculus
Database: Gene Ontology annotations
Description: The increase in size or mass of an entire organism, a part of an organism or a cell, where the increase in size or mass has the specific outcome of the progression of the organism over time from one condition to another.
Identifier: GO:0048589
Parent terms: is a growth; part of developmental process
Child terms with annotated genes: primary ovarian follicle growth (4); preantral ovarian follicle growth (3); antral ovarian follicle growth (11); ovarian cumulus expansion (4); blastocyst growth (30); heart capillary growth (1); multicellular organism growth (171); organ growth (118); tissue regeneration (81); developmental cell growth (133); skeletal muscle tissue growth (6); synaptic assembly at neuromuscular junction (6); cardiac muscle tissue growth (40); developmental growth involved in morphogenesis (164); spongiotrophoblast layer developmental growth (3)
Aspect: biological process
Further genes annotated only to more specific terms: 518
Evidence codes: IEA electronic annotation; IEP expression pattern; IGI genetic interaction; IMP mutant phenotype; ISO sequence orthology

Genes annotated directly (34):
- Adm (adrenomedullin): acts upstream of or within, IMP PMID:16981008
- Alkbh1 (alkB homolog 1, histone H2A dioxygenase): acts upstream of or within, IMP PMID:18163532
- Aspm (abnormal spindle microtubule assembly): acts upstream of or within, IMP (occurs in brain) PMID:20823249
- Bcl2 (B cell leukemia/lymphoma 2): acts upstream of or within, IMP PMID:15818405
- Bmpr1a (bone morphogenetic protein receptor, type 1A): acts upstream of or within, IMP PMID:17359964
- Cga (glycoprotein hormones, alpha subunit): acts upstream of or within, IMP PMID:12114718
- Chst11 (carbohydrate sulfotransferase 11): acts upstream of or within, IMP PMID:16079159
- Dmbx1 (diencephalon/mesencephalon homeobox 1): involved in, IEP PMID:15314164
- Eif4h (eukaryotic translation initiation factor 4H): acts upstream of or within, IMP PMID:22234171
- Gas1 (growth arrest specific 1): acts upstream of or within, IMP (occurs in cerebellum) PMID:11456442
- Gata3 (GATA binding protein 3): acts upstream of or within, IMP PMID:7550312
- Gli2 (GLI-Kruppel family member GLI2): acts upstream of or within, IMP (occurs in hindbrain) PMID:16571630; IMP (occurs in midbrain) PMID:16571630
- Gli3 (GLI-Kruppel family member GLI3): acts upstream of or within, IMP (occurs in lung) PMID:9268579
- Gnas (GNAS complex locus): involved in, ISO
- Hoxa11 (homeobox A11): acts upstream of or within, IGI with Hoxd11 (occurs in radius) PMID:14668414; IGI with Hoxd11 (occurs in ulna) PMID:14668414
- Hoxd11 (homeobox D11): acts upstream of or within, IGI with Hoxa11 (occurs in radius) PMID:14668414; IGI with Hoxa11 (occurs in ulna) PMID:14668414
- Il6ra (interleukin 6 receptor, alpha): involved in, ISO
- Kdf1 (keratinocyte differentiation factor 1): involved in, IMP PMID:24075906
- Krtap21-1 (keratin associated protein 21-1): acts upstream of or within, IMP PMID:17151017
- Nipbl (NIPBL cohesin loading factor): involved in, IEA; ISO
- Npy (neuropeptide Y): involved in, ISO; IEA
- Psap (prosaposin): acts upstream of or within, IMP (occurs in metanephros) PMID:11105903; IMP (occurs in testis) PMID:11105903; IMP (occurs in spleen) PMID:11105903; IMP (occurs in seminal vesicle) PMID:11105903; 1 more
- Pygo2 (pygopus 2): acts upstream of or within, IMP (occurs in embryo) PMID:17425782
- Rln1 (relaxin 1): acts upstream of or within, IMP (occurs in testis) PMID:12861045; IMP (occurs in seminal vesicle) PMID:12861045; IMP (occurs in epididymis) PMID:12861045
- Shh (sonic hedgehog signaling molecule): acts upstream of or within, IMP (occurs in lower jaw molar) PMID:11044393
- Smad2 (SMAD family member 2): acts upstream of or within, IGI with Smad3 PMID:15183723
- Smad3 (SMAD family member 3): acts upstream of or within, IGI with Smad2 PMID:15183723
- Smad4 (SMAD family member 4): acts upstream of or within, IMP PMID:9420335
- Smo (smoothened, frizzled class receptor): acts upstream of or within, IMP (occurs in midbrain) PMID:16571630; IMP (occurs in cerebellum) PMID:16571630; IMP (occurs in tectum) PMID:16571630 | involved in, IEA
- Sox10 (SRY (sex determining region Y)-box 10): acts upstream of or within, IMP PMID:16790476
- Srf (serum response factor): acts upstream of or within, IMP PMID:9799237
- Stra6 (stimulated by retinoic acid gene 6): involved in, ISO
- Tbce (tubulin-specific chaperone E): acts upstream of or within, IMP PMID:7472523
- Zmiz1 (zinc finger, MIZ-type containing 1): acts upstream of or within, IMP PMID:17967885

Genes annotated directly: involved in, IEA (5):
Kmt2c Notch1 Kmt2d Notch2 Bin3
